# UDP-glucose:hexose-1-phosphate uridylyltransferase activity

Organism: Saccharomyces cerevisiae S288C
Source: Gene Ontology annotations
Aspect: molecular function
Evidence codes: IBA biological aspect of ancestor; IDA direct assay; IEA electronic annotation; IMP mutant phenotype; ISS sequence or structural similarity; RCA reviewed computational analysis

Catalysis of the reaction: alpha-D-galactose 1-phosphate + UDP-D-glucose = alpha-D-glucose 1-phosphate + UDP-D-galactose.

Genes annotated directly (1):
- GAL7 (UDP-glucose:hexose-1-phosphate uridylyltransferase): enables, IMP PMID:14158615; IDA PMID:387754; IEA; ISS; 2 more

Identifier: GO:0008108
Parent terms: is a uridylyltransferase activity
